Organism: Rattus norvegicus
Source: miRDB v6.0
Method: targets predicted by MirTarget, scored from 50 to 100; a score above 80 is most likely real

Predicted targets, score 80 to 90 (22):
- Htatsf1 (HIV-1 Tat specific factor 1)
- Cxxc4 (CXXC finger protein 4)
- Iqcf3 (IQ motif containing F3)
- Magec2 (MAGE family member C2)
- Gnat2 (G protein subunit alpha transducin 2)
- Ptp4a3 (protein tyrosine phosphatase 4A3)
- Guf1 (GTP binding elongation factor GUF1)
- Crtam (cytotoxic and regulatory T cell molecule)
- Zmynd11 (zinc finger, MYND-type containing 11)
- Zc3h15 (zinc finger CCCH-type containing 15)
- Tent4b (terminal nucleotidyltransferase 4B)
- Rassf1 (Ras association domain family member 1)
- Insyn2a (inhibitory synaptic factor 2A)
- Elovl6 (ELOVL fatty acid elongase 6)
- Tvp23b (trans-golgi network vesicle protein 23 homolog B)
- Rnf38 (ring finger protein 38)
- Arnt2 (aryl hydrocarbon receptor nuclear translocator 2)
- Cops7b (COP9 signalosome subunit 7B)
- Sdc4 (syndecan 4)
- Nmnat3 (nicotinamide nucleotide adenylyltransferase 3)
- Lrg1 (leucine-rich alpha-2-glycoprotein 1)
- Wdfy2 (WD repeat and FYVE domain containing 2)

Predicted targets, score 90 to 100 (6):
Atoh8, Gng5, Pcdh17, Samd11, Shank3, Ube2g1

microRNA: rno-miR-504
